Organism: Mus musculus
Source: Gene Ontology annotations
Aspect: biological process
Evidence codes: IEA electronic annotation; ISO sequence orthology; ISS sequence or structural similarity

Genes annotated directly (1):
- Dynll1 (dynein light chain LC8-type 1): involved in, ISS; IEA; ISO

GO term: negative regulation of DNA strand resection involved in replication fork processing
Any process that stops, prevents, or reduces the frequency, rate or extent of DNA strand resection involved in replication fork processing.
Identifier: GO:0110027
Parent terms: is a regulation of DNA strand resection involved in replication fork processing; is a negative regulation of DNA-templated DNA replication
Regulates: negatively regulates DNA strand resection involved in replication fork processing
